coronary artery morphogenesis
Gallus gallus, Gene Ontology annotations

The process in which the anatomical structures of coronary arteries are generated and organized. Coronary arteries are blood vessels that transport blood to the heart muscle.

Identifier: GO:0060982
Parent terms: is a artery morphogenesis; is a coronary vasculature morphogenesis
Aspect: biological process
Evidence codes: IEA electronic annotation; TAS traceable author statement

Genes annotated directly (3):
- LRP2 (LDL receptor related protein 2): involved in, IEA
- ETS2 (ETS proto-oncogene 2, transcription factor): involved in, TAS PMID:20299672
- NOTCH1 (notch 1): involved in, IEA
